unsaturated
Homo sapiens, Harmonizome dataset GeneRIF Biological Term Annotations

Set type: biological term
Association: gene-biological term associations from literature-supported statements describing functions of genes
Measurement: association by literature curation

Genes (37):
- ABCA1 (ATP binding cassette subfamily A member 1)
- ABCG1 (ATP binding cassette subfamily G member 1)
- ACAD9 (acyl-CoA dehydrogenase family member 9)
- ACER3 (alkaline ceramidase 3)
- ALB (albumin)
- APOA5 (apolipoprotein A5)
- ATR (ATR checkpoint kinase)
- CEBPB (CCAAT enhancer binding protein beta)
- ECI2 (enoyl-CoA delta isomerase 2)
- ESR1 (estrogen receptor 1)
- ESR2 (estrogen receptor 2)
- FADS2 (fatty acid desaturase 2)
- FAF1 (Fas associated factor 1)
- FAF2 (Fas associated factor family member 2)
- FFAR4 (free fatty acid receptor 4)
- HFE (homeostatic iron regulator)
- IL1B (interleukin 1 beta)
- IL1RN (interleukin 1 receptor antagonist)
- INSIG1 (insulin induced gene 1)
- KCNE1 (potassium voltage-gated channel subfamily E regulatory subunit 1)
- KCNQ1 (potassium voltage-gated channel subfamily Q member 1)
- LPCAT3 (lysophosphatidylcholine acyltransferase 3)
- MARCHF6 (membrane associated ring-CH-type finger 6)
- MGAT1 (alpha-1,3-mannosyl-glycoprotein 2-beta-N-acetylglucosaminyltransferase)
- MIR21 (microRNA 21)
- MPO (myeloperoxidase)
- PLD2 (phospholipase D2)
- PPARGC1A (PPARG coactivator 1 alpha)
- PTEN (phosphatase and tensin homolog)
- SCD (stearoyl-CoA desaturase)
- SERPINE1 (serpin family E member 1)
- SNCA (synuclein alpha)
- SQLE (squalene epoxidase)
- SREBF1 (sterol regulatory element binding transcription factor 1)
- STARD10 (StAR related lipid transfer domain containing 10)
- TF (transferrin)
- TP53 (tumor protein p53)
